Organism: Canis lupus familiaris
Source: Gene Ontology annotations
Aspect: molecular function
Evidence codes: IEA electronic annotation

Genes annotated directly (1):
- YEATS2 (YEATS domain containing 2): enables, IEA

Further genes annotated to more specific terms (69):
- A0A8I3MRH1
- A0A8I3S294
- ABRAXAS1 (abraxas 1, BRCA1 A complex subunit)
- ABRAXAS2 (abraxas 2, BRISC complex subunit)
- AFG2B (AFG2 AAA ATPase homolog B)
- AGL (amylo-alpha-1, 6-glucosidase, 4-alpha-glucanotransferase)
- APLF (aprataxin and PNKP like factor)
- ASCC2 (activating signal cointegrator 1 complex subunit 2)
- ATRIP (ATR interacting protein)
- BABAM2 (BRISC and BRCA1 A complex member 2)
- BAG6 (BAG cochaperone 6)
- BRD2 (bromodomain containing 2)
- CHD1L (chromodomain helicase DNA binding protein 1 like)
- DZIP3 (DAZ interacting zinc finger protein 3)
- EP300 (E1A binding protein p300)
- FAAP20 (FA core complex associated protein 20)
- FUNDC2 (FUN14 domain containing 2)
- HDAC6 (histone deacetylase 6)
- HTATSF1 (HIV-1 Tat specific factor 1)
- IKBKE (inhibitor of nuclear factor kappa B kinase subunit epsilon)
- IKBKG (inhibitor of nuclear factor kappa B kinase regulatory subunit gamma)
- ISG15 (ISG15 ubiquitin like modifier)
- L3MBTL3 (L3MBTL histone methyl-lysine binding protein 3)
- LOC610150 (lys-63-specific deubiquitinase BRCC36-like)
- MACROH2A1 (macroH2A.1 histone)
- MINDY1 (MINDY lysine 48 deubiquitinase 1)
- MINDY2 (MINDY lysine 48 deubiquitinase 2)
- NPLOC4 (NPL4 homolog, ubiquitin recognition factor)
- OPTN (optineurin)
- OS9 (OS9 endoplasmic reticulum lectin)
- OTUD7A (OTU deubiquitinase 7A)
- OTUD7B (OTU deubiquitinase 7B)
- PELI2 (pellino E3 ubiquitin protein ligase family member 2)
- PHF20L1 (PHD finger protein 20 like 1)
- PLCG2 (phospholipase C gamma 2)
- PRKN (parkin RBR E3 ubiquitin protein ligase)
- PRPF8 (pre-mRNA processing factor 8)
- PSMD4 (proteasome 26S subunit ubiquitin receptor, non-ATPase 4)
- RAD18 (RAD18 E3 ubiquitin protein ligase)
- RAD23A (RAD23 homolog A, nucleotide excision repair protein)
- RAD23B (RAD23 homolog B, nucleotide excision repair protein)
- RNF168 (ring finger protein 168)
- RNF169 (ring finger protein 169)
- RNF31 (ring finger protein 31)
- SGF29 (SAGA complex associated factor 29)
- SOCS7 (suppressor of cytokine signaling 7)
- SPRTN (SprT-like N-terminal domain)
- SQSTM1 (sequestosome 1)
- TAB2 (TGF-beta activated kinase 1 (MAP3K7) binding protein 2)
- TNFAIP3 (TNF alpha induced protein 3)
- TNIP2 (TNFAIP3 interacting protein 2)
- TOPBP1 (DNA topoisomerase II binding protein 1)
- UBAC1 (UBA domain containing 1)
- UBL7 (ubiquitin like 7)
- UBQLN1 (ubiquilin 1)
- UBQLN3 (ubiquilin 3)
- UBQLN4 (ubiquilin 4)
- UBXN1 (UBX domain protein 1)
- UFD1 (ubiquitin recognition factor in ER associated degradation 1)
- UIMC1 (ubiquitin interaction motif containing 1)
- VAV1 (vav guanine nucleotide exchange factor 1)
- VCP (valosin containing protein)
- WDR81 (WD repeat domain 81)
- XRCC1 (X-ray repair cross complementing 1)
- YWHAG (tyrosine 3-monooxygenase/tryptophan 5-monooxygenase activation protein gamma)
- ZFAND2B (zinc finger AN1-type containing 2B)
- ZFAND6 (zinc finger AN1-type containing 6)
- ZRANB1 (zinc finger RANBP2-type containing 1)
- ZRANB3 (zinc finger RANBP2-type containing 3)

GO term: modification-dependent protein binding
Binding to a protein upon post-translation modification of the target protein.
Identifier: GO:0140030
Parent terms: is a protein binding
Child terms with annotated genes: polyubiquitin modification-dependent protein binding (52); phosphorylation-dependent protein binding (6); glycosylation-dependent protein binding (1); acetylation-dependent protein binding (2); methylation-dependent protein binding (3); ADP-D-ribose modification-dependent protein binding (5)
